# mitotic DNA replication

Organism: Macaca mulatta
Source: Gene Ontology annotations
Aspect: biological process
Evidence codes: IBA biological aspect of ancestor; IEA electronic annotation

Any nuclear DNA replication that is involved in a mitotic cell cycle.

Genes annotated directly (2):
- PCNA (proliferating cell nuclear antigen): involved in, IEA
- MCM6 (minichromosome maintenance complex component 6): involved in, IBA

Further genes annotated to more specific terms (12):
BRCA2, CDC45, CDT1, GINS1, LIG1, MCM2, MCM3, MCM4, POLA1, RAD51, RECQL5, TK1

Identifier: GO:1902969
Synonyms: DNA replication involved in S phase involved in mitotic cell cycle; DNA replication involved in S-phase involved in mitotic cell cycle; mitotic cell cycle DNA replication; mitotic nuclear cell cycle DNA replication
Parent terms: is a nuclear DNA replication; is a mitotic cell cycle process
Child terms with annotated genes: mitotic DNA replication initiation (5); mitotic DNA replication preinitiation complex assembly (1); DNA strand elongation involved in mitotic DNA replication (1); mitotic pre-replicative complex assembly (1); Okazaki fragment processing involved in mitotic DNA replication (1); DNA synthesis involved in mitotic DNA replication (1); mitotic DNA replication maintenance of fidelity (2); mitotic DNA-templated DNA replication (1)
